Disease: mitochondrial complex III deficiency nuclear type 7
Species: Homo sapiens
Database: Rat Genome Database disease ontology annotations
Description: A mitochondrial complex III deficiency that has material basis in homozygous mutation in the UQCC2 gene on chromosome 6p21.
Identifier: DOID:0080116
Synonyms: MC3DN7
Parent terms: is a mitochondrial complex III deficiency
Evidence codes: IAGP association of genotype and phenotype

Genes annotated directly (1):
- UQCC2 (ubiquinol-cytochrome c reductase complex assembly factor 2): IAGP from ClinVar; IAGP from OMIM; IAGP from ClinVar PMID:25741868
